intracellular zinc ion homeostasis
Saccharomyces cerevisiae S288C, Gene Ontology annotations

A homeostatic process involved in the maintenance of a steady state level of zinc ions within a cell.

Identifier: GO:0006882
Synonyms: cellular zinc ion homeostasis
Parent terms: is a intracellular monoatomic cation homeostasis; is a inorganic ion homeostasis
Aspect: biological process
Evidence codes: IBA biological aspect of ancestor; IEA electronic annotation; IMP mutant phenotype

Genes annotated directly (12):
- COT1 (metal cation transporter COT1): involved in, IMP PMID:10856230; IBA
- ICE2 (Ice2p): involved in, IMP PMID:22685415
- IZH1 (PAQR-type receptor): involved in, IMP PMID:15060275; IBA
- IZH2 (PAQR-type receptor): involved in, IMP PMID:15060275; IBA
- IZH3 (Izh3p): involved in, IMP PMID:15060275; IBA
- IZH4 (Izh4p): involved in, IMP PMID:15060275; IBA
- MSC2 (metal cation transporter MSC2): involved in, IMP PMID:11058603; IEA; IBA
- SOD1 (superoxide dismutase SOD1): involved in, IMP PMID:11581253
- YKE4 (Zn(2+) transporter YKE4): involved in, IBA
- YPK9 (putative acid anhydride hydrolase): involved in, IMP PMID:24603074
- ZRC1 (Zn(2+) transporter ZRC1): involved in, IMP PMID:10856230; IBA
- ZRT3 (Zn(2+) transporter ZRT3): involved in, IMP PMID:10856230
